Transcription factor: Clock (clock circadian regulator)
Species: Mus musculus
Database: DoRothEA
Confidence scale: A (highest, curated) to E (lowest, predicted from motifs or co-expression)

Confidence C, positive mode of regulation (51):
Acoxl, Atp9b, Bhlhe40, Bhlhe41, Cdh22, Cdh23, Celsr1, Cfap251, Chchd6, Cmip, Col6a1, Coro2b, Creb5, Cry1, Cry2, Dennd3, Dlgap1, Dnaaf5, Fam91a1, Gas7, Get4, Gli3, Inpp5a, Iqsec1, Itgb2,
Jcad, Larp1, Magi1, Mical2, Nr1d2, Pcyt1a, Per1, Per2, Per3, Pkd1l1, Ppfia1, Prex1, Prkag2, Ptk2, Rbfox1, Rgs12, Rgs6, Sec14l1, Sipa1l1, Smoc2, Sptbn4, Tiam1, Tns1, Tns3, Trappc9,
Zdhhc14
